beta-1,3-galactosyl-O-glycosyl-glycoprotein beta-1,6-N-acetylglucosaminyltransferase activity (GO:0003829)
Homo sapiens, miEAA, GO Annotations indirect mature

microRNAs (75):
hsa-miR-877-3p, hsa-miR-132-3p, hsa-miR-92b-3p, hsa-miR-25-3p, hsa-miR-6499-3p, hsa-miR-373-3p, hsa-miR-1234-3p, hsa-miR-6779-5p, hsa-miR-6502-5p, hsa-miR-302a-3p, hsa-miR-3913-5p, hsa-miR-7977, hsa-miR-181a-5p, hsa-miR-3689a-3p, hsa-miR-520c-3p, hsa-miR-887-5p, hsa-miR-4728-5p, hsa-miR-658, hsa-miR-6513-5p, hsa-miR-335-5p, hsa-miR-302c-3p, hsa-miR-2355-5p, hsa-miR-520d-3p, hsa-miR-30b-3p, hsa-miR-367-3p,
hsa-miR-586, hsa-miR-6513-3p, hsa-miR-6883-5p, hsa-miR-383-3p, hsa-miR-6086, hsa-miR-203b-3p, hsa-miR-1236-3p, hsa-miR-2682-3p, hsa-miR-6744-3p, hsa-miR-491-3p, hsa-miR-6781-3p, hsa-miR-1273h-5p, hsa-miR-6788-5p, hsa-miR-520e-3p, hsa-miR-3689c, hsa-miR-1301-5p, hsa-miR-6780a-5p, hsa-miR-7703, hsa-miR-490-3p, hsa-miR-4325, hsa-miR-363-3p, hsa-miR-7851-3p, hsa-miR-3122, hsa-miR-6799-5p, hsa-miR-6894-5p,
hsa-miR-520a-3p, hsa-miR-140-3p, hsa-miR-6785-5p, hsa-miR-7106-5p, hsa-miR-92a-3p, hsa-miR-450a-1-3p, hsa-miR-3689b-3p, hsa-miR-30c-2-3p, hsa-miR-302e, hsa-miR-3192-5p, hsa-miR-302d-3p, hsa-miR-520b-3p, hsa-miR-4757-5p, hsa-miR-377-5p, hsa-miR-149-3p, hsa-miR-455-3p, hsa-miR-25-5p, hsa-miR-7107-5p, hsa-miR-30c-1-3p, hsa-miR-5186, hsa-miR-32-5p, hsa-miR-372-3p, hsa-miR-6516-5p, hsa-miR-302b-3p, hsa-miR-551b-5p
